mitotic G1 DNA damage checkpoint signaling
Mus musculus, Gene Ontology annotations

A signal transduction process that contributes to a mitotic cell cycle G1/S transition DNA damage checkpoint.

Identifier: GO:0031571
Synonyms: intracellular signal transduction involved in G1 DNA damage checkpoint; intracellular signal transduction involved in G1/S DNA damage checkpoint; intracellular signal transduction pathway involved in G1 DNA damage checkpoint; intracellular signal transduction pathway involved in G1/S DNA damage checkpoint; intracellular signaling cascade involved in G1 DNA damage checkpoint; intracellular signaling cascade involved in G1/S DNA damage checkpoint
Parent terms: is a mitotic DNA damage checkpoint signaling; is a mitotic G1/S transition checkpoint signaling
Aspect: biological process
Evidence codes: IEA electronic annotation; IMP mutant phenotype; ISO sequence orthology; ISS sequence or structural similarity

Genes annotated directly (10):
- Triap1 (TP53 regulated inhibitor of apoptosis 1): acts upstream of, ISO
- Rpa2 (replication protein A2): involved in, IEA; ISO
- Dgkz (diacylglycerol kinase zeta): involved in, ISO
- Trex1 (three prime repair exonuclease 1): acts upstream of or within, IMP PMID:18045533; IMP PMID:23993650
- Trp53 (transformation related protein 53): acts upstream of or within, IMP (occurs in fibroblast) PMID:16107883 | involved in, IEA; ISO
- Muc1 (mucin 1, transmembrane): acts upstream of, ISO
- Sde2 (SDE2 telomere maintenance homolog (S. pombe)): involved in, IEA; ISO
- Rps27l (ribosomal protein S27-like): involved in, IEA; ISO
- Gigyf2 (GRB10 interacting GYF protein 2): acts upstream of or within, IMP (occurs in fibroblast) PMID:19744960
- Cdkn1a (cyclin dependent kinase inhibitor 1A): acts upstream of, ISO

Genes annotated directly: involved in, ISS; IEA; ISO (5):
- Ccnd1 (cyclin D1)
- Fbxo31 (F-box protein 31)
- Prkdc (protein kinase, DNA activated, catalytic polypeptide)
- Rfwd3 (ring finger and WD repeat domain 3)
- Wac (WW domain containing adaptor with coiled-coil)
